primary ciliary dyskinesia 25
Rattus norvegicus, Rat Genome Database disease ontology annotations

A primary ciliary dyskinesia that is characterized by autosomal recessive inheritance with inner and outer dynein arm defect, recurrent upper and lower airway disease, bronchiectasis, decreased fertility and variable occurence of laterality defects and has material basis in homozygous or compound heterozygous mutation in the DYX1C1 gene on chromosome 15q21.

Identifier: DOID:0110615
Synonyms: CILD25; primary ciliary dyskinesia 25, with or without situs inversus
Parent terms: is a primary ciliary dyskinesia
Evidence codes: ISO sequence orthology; ISS sequence or structural similarity

Genes annotated directly (1):
- Dnaaf4 (dynein axonemal assembly factor 4): ISS from MouseDO | susceptibility, ISO from OMIM
